# PMC3102668-pone.0019774.s021.xls-LR Vs LT Up-Regulated Prenatal-Human Gene

Organism: Homo sapiens
Source: Enrichr library Rummagene signatures
Set type: gene sets mined from supplementary tables of open-access papers
Resource: https://rummagene.com/

Labelled up (49):
- AARS2 (alanyl-tRNA synthetase 2, mitochondrial)
- ACYP1 (acylphosphatase 1)
- ARHGEF11 (Rho guanine nucleotide exchange factor 11)
- ATP2A2 (ATPase sarcoplasmic/endoplasmic reticulum Ca2+ transporting 2)
- ATP6V1G1 (ATPase H+ transporting V1 subunit G1)
- CA9 (carbonic anhydrase 9)
- CD14 (CD14 molecule)
- CHST14 (carbohydrate sulfotransferase 14)
- COQ6 (coenzyme Q6, monooxygenase)
- COX7C (cytochrome c oxidase subunit 7C)
- ECI2 (enoyl-CoA delta isomerase 2)
- EIF4E2 (eukaryotic translation initiation factor 4E family member 2)
- GADD45G (growth arrest and DNA damage inducible gamma)
- GGH (gamma-glutamyl hydrolase)
- GMPR2 (guanosine monophosphate reductase 2)
- H2AZ1 (H2A.Z variant histone 1)
- HSD3B1 (hydroxy-delta-5-steroid dehydrogenase, 3 beta- and steroid delta-isomerase 1)
- HSD3B2 (hydroxy-delta-5-steroid dehydrogenase, 3 beta- and steroid delta-isomerase 2)
- IFNGR1 (interferon gamma receptor 1)
- LTA4H (leukotriene A4 hydrolase)
- MTERF1 (mitochondrial transcription termination factor 1)
- MTHFS (methenyltetrahydrofolate synthetase)
- NDUFV2 (NADH:ubiquinone oxidoreductase core subunit V2)
- NME1-NME2 (NME1-NME2 readthrough)
- NME2 (NME/NM23 nucleoside diphosphate kinase 2)
- NME2P1 (NME2 pseudogene 1)
- PEMT (phosphatidylethanolamine N-methyltransferase)
- PIGU (phosphatidylinositol glycan anchor biosynthesis class U)
- PLCD4 (phospholipase C delta 4)
- PMVK (phosphomevalonate kinase)
- POMC (proopiomelanocortin)
- PPOX (protoporphyrinogen oxidase)
- PSMB7 (proteasome 20S subunit beta 7)
- PSMD4 (proteasome 26S subunit ubiquitin receptor, non-ATPase 4)
- PTH1R (parathyroid hormone 1 receptor)
- RAD23B (RAD23 nucleotide excision repair protein B)
- RAMP2 (receptor activity modifying protein 2)
- RPL22 (ribosomal protein L22)
- RPLP0 (ribosomal protein lateral stalk subunit P0)
- RPLP0P6 (ribosomal protein lateral stalk subunit P0 pseudogene 6)
- RPS20 (ribosomal protein S20)
- SCD (stearoyl-CoA desaturase)
- SHISA5 (shisa family member 5)
- SQLE (squalene epoxidase)
- TCF7L2 (transcription factor 7 like 2)
- TPM2 (tropomyosin 2)
- TPM3 (tropomyosin 3)
- UBE2L3 (ubiquitin conjugating enzyme E2 L3)
- UBE2L5 (ubiquitin conjugating enzyme E2 L5)

Study: PMC3102668
